large intestinal transit
Macaca mulatta, Gene Ontology annotations

Migration of ingested material along the length of the large intestine.

Identifier: GO:0120056
Synonyms: colon transit; colonic transit; large bowel transit; large intestine transit
Parent terms: is a intestinal motility
Aspect: biological process
Evidence codes: IEA electronic annotation

Genes annotated directly (1):
- HTR4 (5-hydroxytryptamine receptor 4): involved in, IEA
